GO0000460 maturation of 5 8s rrna
Mus musculus, miEAA, miRWalk GO mature

microRNAs (1):
- mmu-miR-297a-5p
